microRNA set: GO0071230 cellular response to amino acid stimulus
Species: Homo sapiens
Database: miEAA, miRWalk GO mature

microRNAs (84):
- hsa-let-7c-5p
- hsa-let-7e-5p
- hsa-let-7f-5p
- hsa-let-7g-5p
- hsa-let-7i-5p
- hsa-miR-100-5p
- hsa-miR-101-3p
- hsa-miR-122-5p
- hsa-miR-124-3p
- hsa-miR-125a-5p
- hsa-miR-125b-5p
- hsa-miR-126-3p
- hsa-miR-1260b
- hsa-miR-1301-3p
- hsa-miR-130b-3p
- hsa-miR-133a-3p
- hsa-miR-138-5p
- hsa-miR-140-5p
- hsa-miR-141-3p
- hsa-miR-143-3p
- hsa-miR-148a-3p
- hsa-miR-148b-3p
- hsa-miR-149-5p
- hsa-miR-150-5p
- hsa-miR-152-3p
- hsa-miR-155-5p
- hsa-miR-16-5p
- hsa-miR-185-5p
- hsa-miR-18a-3p
- hsa-miR-192-5p
- hsa-miR-193b-3p
- hsa-miR-194-5p
- hsa-miR-197-3p
- hsa-miR-19a-3p
- hsa-miR-19b-3p
- hsa-miR-200a-3p
- hsa-miR-200b-3p
- hsa-miR-200c-3p
- hsa-miR-203a-3p
- hsa-miR-205-5p
- hsa-miR-20a-5p
- hsa-miR-21-5p
- hsa-miR-215-5p
- hsa-miR-218-5p
- hsa-miR-221-3p
- hsa-miR-222-3p
- hsa-miR-23b-3p
- hsa-miR-24-3p
- hsa-miR-25-3p
- hsa-miR-26a-5p
- hsa-miR-26b-5p
- hsa-miR-27a-3p
- hsa-miR-27b-3p
- hsa-miR-29a-3p
- hsa-miR-29b-3p
- hsa-miR-29c-3p
- hsa-miR-301b-3p
- hsa-miR-30a-5p
- hsa-miR-30b-5p
- hsa-miR-30c-5p
- hsa-miR-324-5p
- hsa-miR-331-3p
- hsa-miR-335-5p
- hsa-miR-342-3p
- hsa-miR-34a-5p
- hsa-miR-369-5p
- hsa-miR-375-3p
- hsa-miR-421
- hsa-miR-423-5p
- hsa-miR-424-5p
- hsa-miR-429
- hsa-miR-484
- hsa-mir-491
- hsa-miR-491-5p
- hsa-miR-501-5p
- hsa-miR-615-3p
- hsa-miR-7-5p
- hsa-miR-766-3p
- hsa-miR-769-3p
- hsa-miR-877-3p
- hsa-miR-9-5p
- hsa-miR-92a-3p
- hsa-miR-93-5p
- hsa-miR-99a-5p
